# B cell, Undefined, Undefined

Organism: Homo sapiens
Source: CellMarker 2.0
Tissue: Undefined
Condition: Undefined

Marker genes (2):
- CD19 (CD19 molecule): review (PMID 35228677)
- MS4A1 (membrane spanning 4-domains A1): reported as CD20; experiment (PMID 31700674); review (PMID 35228677)

Cell Ontology: CL:0000236
Papers: Microfluidics-assisted multiplexed biomarker detection for in situ mapping of immune cells in tumor sections. Microsystems & nanoengineering 2019 (PMID 31700674) | Biomarkers of response to PD-1 pathway blockade. British journal of cancer 2022 (PMID 35228677)
